Curated Gene Ontology annotations of one organism
Evidence codes: EXP inferred from experiment; IDA direct assay; IMP mutant phenotype; ISS sequence or structural similarity

cytoplasmic icosahedral capsid assembly (biological process, GO:0039710)
- Q155Z9 (Genome polyprotein): involved in, IDA PMID:18940610

symbiont-mediated suppression of host cytoplasmic pattern recognition receptor signaling pathway via inhibition of IRF3 activity (biological process, GO:0039548)
- Q155Z9: involved in, IDA PMID:29427864

symbiont-mediated suppression of host cytoplasmic pattern recognition receptor signaling pathway via inhibition of IRF7 activity (biological process, GO:0039557)
- Q155Z9: involved in, IDA PMID:29427864

symbiont-mediated suppression of host cytoplasmic pattern recognition receptor signaling pathway via inhibition of MAVS activity (biological process, GO:0039545)
- Q155Z9: involved in, IDA PMID:28566380

symbiont-mediated suppression of host cytoplasmic pattern recognition receptor signaling pathway via inhibition of RIG-I activity (biological process, GO:0039540)
- Q155Z9: involved in, IDA PMID:30408499

symbiont-mediated suppression of host cytoplasmic pattern recognition receptor signaling pathway via inhibition of TBK1 activity (biological process, GO:0039723)
- Q155Z9: involved in, IDA PMID:30408499

symbiont-mediated suppression of host innate immune response (biological process, GO:0052170)
- Q155Z9: involved in, IDA PMID:40793792

symbiont-mediated suppression of host toll-like receptor signaling pathway (biological process, GO:0039722)
- Q155Z9: involved in, IDA PMID:28566380

T=3 icosahedral viral capsid (cellular component, GO:0039617)
- Q155Z9: located in, IDA PMID:18940610

cytoplasm (cellular component, GO:0005737)
- Q155Z9: is active in, IDA PMID:40793792

host cell cytoplasm (cellular component, GO:0030430)
- Q155Z9: located in, ISS

host cell cytoplasmic vesicle membrane (cellular component, GO:0044162)
- Q155Z9: located in, ISS

virion component (cellular component, GO:0044423)
- Q155Z9: is active in, IDA PMID:18940610

K48-linked deubiquitinase activity (molecular function, GO:1990380)
- Q155Z9: enables, IMP PMID:30408499

K63-linked deubiquitinase activity (molecular function, GO:0061578)
- Q155Z9: enables, IMP PMID:30408499

cysteine-type deubiquitinase activity (molecular function, GO:0004843)
- Q155Z9: enables, EXP PMID:30408499

cysteine-type endopeptidase activity (molecular function, GO:0004197)
- Q155Z9: enables, IDA PMID:28566380

structural constituent of virion (molecular function, GO:0039660)
- Q155Z9: enables, IDA (part of cytoplasmic icosahedral capsid assembly; occurs in virion component) PMID:18940610

Organism: Seneca Valley virus USA/SSV-001
